# Killer cell lectin like receptors (KLR)

Organism: Homo sapiens
Source: HGNC gene groups

References: PMID:12669021.

Members (12):
KLRA1P, KLRF1, KLRC4, KLRF2, KLRB1, KLRC2, KLRK1, KLRD1, KLRG2, KLRC3, KLRC1, KLRG1

Identifier: HGNC group 621
